Factor: Kat8 (K(lysine) acetyltransferase 8)
Species: Mus musculus
Database: ChIP-Atlas target genes
Method: ChIP-seq peaks within 1 kb of the transcription start site, averaged over public experiments; at most 1,000 genes are listed

Genes ranked by mean peak score (1000):
Slc39a13, Dcp1a, Mrpl44, Fyco1, Drg2, Cpsf1, Lamp1, 5730455P16Rik, Mfsd1, Snrnp200, 1810024B03Rik, Txnl4b, Dhx38, Stx16, Mrpl21, Ighmbp2, Klhl20, Dynlt2a2, Dynlt2a3, Ermardl2, Fbxw8, Nmnat1, Lzic, Sspn, Gtf3c3,
Alkbh3, Stx18, Mrpl3, Eral1, Gtf2h3, Eif2b1, Tcte3, Ermard, Clptm1l, Ndufaf1, Taco1, Washc2, Dffb, Cep104, Acsf3, Trmt44, 9430015G10Rik, Ermardl1, Gar1, Ccdc57, Cops8, Trap1, Opa1, Kctd5, Vps33a,
Chtop, Sap30bp, Recql5, Ncbp2, Ncbp2as2, Sumf1, Ddx56, Klhdc4, Psmd3, Smg8, Cdc16, Ttc4, Ybey, Mcm3ap, Smu1, Elob, Sar1b, Mrpl1, Lrriq3, Fpgt, Snrpc, Commd4, Nup214, Mtg1, Champ1,
Pemt, BC003965, Nup133, Tma16, Snrnp27, Mrps31, Med6, Mtif2, Pex3, Adat2, Amdhd2, Fam149b, Ecd, Mrpl30, Mitd1, Dus1l, Metap1d, Chchd2, Sfi1, Ap1g1, Tra2b, Pcid2, Cul4a, Mks1, Brf2,
Wdr25, Wars1, Nudt13, Cnot10, Trp53rkb, Dpp9, Asmt, Zpbp, Tmem242, Pigc, 4930558K02Rik, Gpatch3, Mkrn2, Ddx52, Dnajc19, Nedd8, Gmpr2, Dnttip2, Prkcsh, Odad3, Smn1, Ccz1, Wdr90, Eaf2, Ywhae,
Tbc1d7, Ppil4, Wdr27, 1600012H06Rik, Vps51, Hemk1, Banp, Psmg3, Dus2, Ddx28, Rpl9, Lias, Med28, Mettl15, Tsnaxip1, Ranbp10, Bod1, Gtf2h4, Yipf2, Timm29, Tatdn3, Nsl1, Cdadc1, Klhdc2, Med23,
Zfp661, Ndufa10, Cwc25, Tfip11, Zfpl1, Cdca5, Ldah, Ppig, Commd9, Psmb2, Mrps18a, Mterf4, Acad9, Prmt9, Ndufs3, Kbtbd4, Wdr36, Iftap, Unc50, Coa5, Trmo, Dld, Trip4, Usp5, Cdca3,
Gpatch8, Sf3a3, Fra10ac1, Fancd2, Emc3, Cbr4, Fcf1, Arel1, Psmf1, Tbck, Aimp1, Ndufa9, Isy1, Bscl2, Vps11, Cdk11b, Med17, Arhgef7, Ap5z1, Mtmr9, Usp30, Bms1, Thoc1, Wdr31, Mrpl58,
Wdr70, Mrpl12, Slc25a26, Dmap1, Chordc1, Nme1, Mff, Mrpl20, Vps50, Capn10, Ube4a, Polr3b, Mrpl48, C87436, Dnttip1, Tbp, Brms1, Nuf2, Rnf7, Exoc2, Rbm34, Supt7l, Slc4a1ap, Nufip1, Guf1,
Gpalpp1, Ap3s2, Srsf3, Pofut2, Nudt15, Serinc1, Oxnad1, Dph3, Slc33a1, Marchf8, Med27, Ube2j2, Dguok, Atg7, Ppil3, Nif3l1, Dync2li1, Pgap3, Rptor, Ssbp1, Rnf166, Ctu2, Cstf2t, Nrde2, Atp6v1h,
Ccdc174, Pus10, Dcun1d5, Zfp207, Aurkaip1, Rfc4, Naxd, Pigq, Tmem203, Ndor1, Washc5, Nsmce2, Tars2, Mrps18c, Helq, Dnajc16, Anapc10, Abce1, Rad54l2, Rpp30, Ciao3, Ddost, Ankrd40, Tsn, Krr1,
Polr1has, Polr1h, Fahd2a, Xab2, Pet100, Cog2, Cdc50a, Mkrn3, Dync2i2, Eprs1, Prkacb, Vps25, Vac14, Pcm1, Eif4g2, Zfp560, Ruvbl1, Utp20, Trp53rka, Nol10, Mcm5, Hacd2, Cfap44, Srp19, Tmem101,
Mmachc, Ccdc163, Nudcd3, Ccar2, Nagpa, Phf12, Arb2a, Tmem167b, Nsrp1, Ndufb3, Hycc2, Elac2, Mrpl52, Tbc1d19, Eif4e2, Ift52, Sec13, Irak1bp1, Fbxw2, Tfpt, Prpf31, Ankle2, Med9, Commd2, Thoc5,
Ddx49, Cope, Ap1s1, Rad1, Brix1, Dnajc24, Nvl, Jrk, Cdk10, Mtor, Ndufaf7, Man1b1, Cebpz, Noc4l, Ddx51, Rrp1, Akr1a1, Trdmt1, Xpnpep3, Ube2g2, St13, Mrps15, Magoh, Trub2, Dhx33,
Mrpl11, Top3b, Mterf1a, Mpzl3, Secisbp2, Sf3b5, Rrp15, St3gal2, Stoml2, Epn1, Edc4, Brca2, Txn2, Farsa, Ppip5k2, Gin1, Rgl2, Gtpbp10, Senp5, B4galt7, Pin1, Pabir1, Stk16, Glb1l, Zbtb40,
Mphosph10, Mcee, Rnaseh1, Btbd8, Fnta, E4f1, Mettl25, Gatb, Ccdc59, Erlec1, Asb3, Aaas, Timm22, Uspl1, Rft1, Mrpl16, Mdn1, Rars2, Orc3, Gars1, Jam3, Xtbd1, Tmco1, Sphk2, Rpl18,
Cherp, Mapre2, Wdr11, Gins3, Zfp668, Zfp646, Chlsn, Snrpe, Smndc1, Nsfl1c, Ddx19b, Uba5, Acad11, Tomm22, Pop4, Raf1, Stx8, Cfap52, Rpl23, Dync2h1, Acbd6, Mrpl39, Haus5, Exosc4, Timm44,
Cfap161, Emc7, Supt4a, Lrrc49, Spns1, Cog7, Clcn7, Atg16l1, Zdhhc1, Sppl2a, Mdh1b, Manbal, Fastkd2, Armc9, Cstpp1, Mrps33, Zfp513, 4930453N24Rik, Ice2, Nat10, Trnt1, Myg1, Med20, Gm20517, Dph5,
Bysl, Srp68, Itgb3bp, Gle1, Efcab7, Atg14, Fdxacb1, Erlin2, Dis3l2, Ddx55, Cfap68, Mrps10, Heatr6, Tnpo3, Faf1, Trpm7, Mul1, Tpr, Odr4, Wdr7, Clpb, Smarcad1, Phf8, Endov, Sec61a1,
Cdk5rap1, Tmem186, Pmm2, Zfp738, Rtel1, Usp8, Tpp2, Psmg1, Cirbp, Rlf, Hps5, Gtf2h1, Elp1, Abitram, Tmbim4, Golga1, Ddx23, Cwc22, Zscan25, Wdr24, Ndufv1, Crebl2, Utp25, Mtmr2, Snrpa1,
Neurl2, Ctsa, Tube1, Snf8, Prcc, Fam229b, Tmem183a, Nfx1, Fbxo22, Ublcp1, Exoc3, Bloc1s1, Zmym6, Sec22b, Hnrnpd, Xrcc2, Odf2, Dcaf10, Anks3, Dnaaf8, Trmt5, Slc38a6, Palb2, Dctn5, Rbsn,
Sirt3, Psmd13, Ppt1, Pigg, Mterf1b, Zscan22, Supv3l1, Tbcel, Zfp729a, Odf2l, Srrd, Hps4, Slc36a1, Aopep, N4bp2l2, Tomm6, Fem1a, Psmd14, Hexa, Pepd, Nup54, Ankrd13c, Rps7, Zfp184, Eif4a3,
Ptpn11, Ndufb7, Urgcp, Tut1, Rfx1, Mettl9, Mapre3, Rtf2, Sec61a2, Zdhhc3, Exosc7, Rmp24, Ccdc184, Nudcd1, Eny2, Lamtor5, Slc25a19, Wdr74, Zzef1, Cyb5d2, Tomm7, Nsun5, Sptlc1, Nek9, Klhl18,
Kif9, Riok1, Cage1, Orc5, Zfp11, Mtx3, Bloc1s4, Acp2, Ranbp2, Ciao2b, Cct4, Wdr45b, Mrps25, Rbm42, Ints12, Gstcd, Zmat5, Uqcr10, Nucb2, Crcp, Rnf185, Grn, Ndufs7, Sfswap, Cnot11,
Rbm17, Mtpap, Rexo4, Nudt5, Cdc123, Vps4b, Taf11, Recql4, Lrrc14, Hagh, Fahd1, Ifrd2, Angel2, Mapkapk5, Aar2, Lonp1, Gps2, Catsperd, Cenpu, Atp6v0d1, Rad23a, Nek4, Snx19, Vps18, Tefm,
Ift56, Tctn2, Rhbdd1, Timm21, Fbxo15, Atosa, Fam227b, Dtwd1, Zcrb1, Pphln1, Wdr4, Sdhaf3, Hspa5, C1d, Adar, Dhodh, Kmt2a, Usp20, Rundc1, Ptges3l, BC005624, Rsl24d1, Polr2f, 1700088E04Rik, Cacng2,
Galk2, Cops2, Ddx18, Fam32a, Rps19bp1, Psme3, Sik1, Tomt, Lamtor1, Dusp3, Phf7, Mrps17, Bap1, Mthfr, Clcn6, Znhit3, Polr3f, Dzank1, Rnf220, Taf9, Rad17, Ak6, Mrpl27, Eme1, Ubn2,
Snrpd1, Ppih, Cbx5, Htra2, Epc1, Ptpn21, Caap1, Gnb1l, Zfp959, Cnbp, Ift172, Cox10, Tsnax, Srsf11, Srp54c, Srp54b, Tssk6, Phrf1, Ndufa13, Zc3h13, Pfkm, Mrm3, Glod4, Calr3, 1700030K09Rik,
Gpam, Prr3, Gnl1, Gba1, Idh3b, Tyw2, Sec24a, Slu7, Pes1, Mcoln1, Phf5a, Aco2, Qtrt1, Zc3h18, Ift88, Slc38a7, Zc3h3, Slc71a2, Ddx1, Cep135, Tbc1d22a, Grpel2, Ppan, Orai3, Dpp7,
Tmem68, Tgs1, Eml6, Rmnd1, Ccdc90b, Dcph1, Epg5, Dhx30, Crls1, Pih1d2, Nkapd1, Odc1, Ndufa12, Atp6v1c1, Nme7, Blzf1, Ssna1, Lars2, Anapc2, Slc39a3, Polr2k, Nsa2, Gfm2, Mrps11, Mrpl46,
Gosr1, Cops9, Smg7, Pinx1, Calcoco1, Lrrc59, Polq, Zfp13, Uvrag, Hydin, Fktn, Ctdp1, Csnk1g2, Mnat1, Tmem222, Neurl4, 2810408A11Rik, Bod1l, Lyrm4, Fars2, Elmod2, Unk, Rnasek, Nop16, Higd2a,
Nubpl, Chmp4b, Rubcn, Cstf1, Aurka, Trit1, Ubxn10, Pla2g2c, Pank4, Cfap65, Pafah2, Zranb1, Ythdf2, Sik3, Pafah1b2, Nt5c3, Clasp2, Trim41, Scfd1, Mrpl53, Lztfl1, Dpy19l2, Tbl3, Pnma1, Psma6,
Zfyve1, Pigu, Wdr53, Fbxo45, Whr1, Dxo, Tinf2, Rps21, Eefsec, Nup42, Cutc, Cox15, Jund, Qtrt2, Ccdc191, Sf3a1, Ccdc157, Rpusd2, Crnkl1, Cfap61, Morn4, Clns1a, Uchl5, Ro60, Dnajc7,
Tyw3, Tbrg4, Nup155, Lrrc57, Ints14, Haus2, Cryz, Fibp, Ufsp2, Ccnq, Cfap96, Zfp119a, Naa35, Gnl2, Zscan12, Romo1, Nfs1, Mrpl4, Kif15, 1110059G10Rik, Thumpd3, Ptcd2, Mrps27, Mfap1b, Prpf6,
Mtx1, Cdca8, Bdp1, Airim, Tgfbrap1, Ddx27, AI597479, Rpf2, Ppp1r11, Pigk, Nip7, Cog8, Rdh14, Chchd5, Erdr1x, Sf3b1, Pomt2, Gstz1, Pacrgl, Zcchc4, Ubr1, Psmb6, Psmc2, Dnajc2, Rbm48,
Pex1, Saraf, Zfp433, Scfd2, Gosr2, Gm32687, Ccdc34, Sde2, Vwa8, Lrriq1, Atic, Snrpd3, Gucd1, Srfbp1, Dlat, Saxo2, Efl1, Mrpl37, Cyb5rl, Plekhm3, Tyw5, Mrpl55, Maip1, Kdm4d, Cwc15,
Cox16, Xrcc1, Tomm70a, Cox7a2, Smpd4, Rbm18, Mrrf, 1110004F10Rik, Pdss2, Tasp1, Klhl7, Kifbp, Zfyve26, Rad51b, Pomp, Ngrn, Magohb, Zc3h6, Actr6, Dync1i2, Aasdh, Tufm, Pigt, Atp5po, Abt1,
Prmt7, Phb2, Otud6b, Gfm1, Emg1, Ndufaf5, Esf1, Fbxw11, Emc4, Lrrc40, Skic8, Zup1, Zbtb45, Cmss1, Ccnt1, Rnf20, Zfp113, Tm2d1, Tubgcp3, Retreg2, Cnppd1, Hpf1, Zmpste24, Mtg2, Pcf11,
Zfand2a, Usp38, Mafg, Pdcd6ip, Cmtr1, Gtf3c4, Ddx31, Nbn, Snw1, Invs, Erp44, Bloc1s6, Sepsecs, Phkb, Itfg1, Stk33, Nol6, Exosc9, Ints10, Exoc1, Trub1, Arih1, Oxld1, Ccdc137, Birc5,
Spink10, Slc31a1, Hint3, Fkbp15, Fbxo38, Dus4l, Cog5, Yipf4, Timm23, Parg, Atg101, AW549877, Sugct, Rpgrip1l, Mplkip, Ino80d, Fto, Mettl25b, Isg20l2, Stk32c, Proser1, Nhlrc3, Lrrc27, Dpy19l4, C1qbp
